microRNA set: NONHSAG015152
Species: Homo sapiens
Database: miEAA, NPInter precursor

microRNAs (3):
- hsa-mir-181c
- hsa-mir-181d
- hsa-mir-6807
